Organism: Gallus gallus
Source: Gene Ontology annotations
Aspect: biological process
Evidence codes: IEA electronic annotation

Genes annotated directly (1):
- EPHB2 (EPH receptor B2): involved in, IEA

Further genes annotated to more specific terms (104):
- A0A8V0Z537
- A0A8V0ZHG0
- ADRA2C (adrenoceptor alpha 2C)
- AGR2 (anterior gradient 2, protein disulphide isomerase family member)
- ANGPT1 (angiopoietin 1)
- ANGPT2 (angiopoietin 2)
- ANGPT4 (angiopoietin 4)
- ANGPTL1 (angiopoietin like 1)
- ANGPTL2 (angiopoietin-like 2)
- ANGPTL3 (angiopoietin like 3)
- ANGPTL4 (angiopoietin like 4)
- ANGPTL7 (angiopoietin like 7)
- ANO1 (anoctamin 1)
- ANO6 (anoctamin 6)
- AQP1 (aquaporin 1)
- AQP2 (aquaporin 2)
- AQP4 (aquaporin 4)
- AQP5 (aquaporin 5)
- AXL (AXL receptor tyrosine kinase)
- BLOC1S4 (biogenesis of lysosomal organelles complex 1 subunit 4)
- C1QTNF1 (C1q and TNF related 1)
- CAV1 (caveolin 1)
- CD36 (CD36 molecule)
- CD40LG (CD40 ligand)
- CD9 (CD9 molecule)
- CEL (carboxyl ester lipase)
- CFTR (cystic fibrosis transmembrane conductance regulator)
- CHRM3 (cholinergic receptor muscarinic 3)
- CPB2 (carboxypeptidase B2)
- EMILIN2 (elastin microfibril interfacer 2)
- ENTPD1 (ectonucleoside triphosphate diphosphohydrolase 1)
- F10 (coagulation factor X)
- F12 (coagulation factor XII)
- F13A1 (coagulation factor XIII A chain)
- F13B (coagulation factor XIII B chain)
- F2 (coagulation factor II, thrombin)
- F2RL1 (F2R like trypsin receptor 1)
- F2RL2 (coagulation factor II thrombin receptor like 2)
- F2RL3 (F2R like thrombin/trypsin receptor 3)
- F3 (coagulation factor III, tissue factor)
- F5 (coagulation factor V)
- F7 (coagulation factor VII)
- F9 (coagulation factor IX)
- FERMT3 (FERM domain containing kindlin 3)
- FGA (fibrinogen alpha chain)
- FGB (fibrinogen beta chain)
- FGF10 (fibroblast growth factor 10)
- FGG (fibrinogen gamma chain)
- FGL1A (fibrinogen like 1A)
- FGL1B (fibrinogen like 1B)
- FN1 (fibronectin 1)
- FOXA2 (forkhead box A2)
- GP5 (glycoprotein V platelet)
- GP9 (glycoprotein IX platelet)
- HAS2 (hyaluronan synthase 2)
- HPSE (heparanase)
- HRG (histidine rich glycoprotein)
- IFNAR2 (interferon alpha and beta receptor subunit 2)
- INPP5K (inositol polyphosphate-5-phosphatase K)
- ITGB3 (integrin subunit beta 3)
- ITPR3 (inositol 1,4,5-trisphosphate receptor type 3)
- KLKB1 (kallikrein B1)
- KNG1 (kininogen 1)
- LOC101752065 (angiopoietin-related protein 7-like)
- LOC112531347 (microfibril-associated glycoprotein 4-like)
- LOC416197 (proteinase-activated receptor 2-like)
- LOC424748 (coagulation factor IX-like)
- LOC427816 (tenascin XB)
- LOC428593 (plasminogen-like)
- NFE2L2 (nuclear factor, erythroid 2 like 2)
- NR1H3 (nuclear receptor subfamily 1 group H member 3)
- OPRK1 (opioid receptor kappa 1)
- P2RY1 (purinergic receptor P2Y1)
- P2RY12 (purinergic receptor P2Y12)
- P2RY2 (purinergic receptor P2Y2)
- P2RY8 (purinergic receptor P2Y8)
- PEAR1 (platelet endothelial aggregation receptor 1)
- PLG (plasminogen)
- PRICKLE1 (prickle planar cell polarity protein 1)
- PROC (protein C, inactivator of coagulation factors Va and VIIIa)
- PROZ (protein Z, vitamin K dependent plasma glycoprotein)
- RAP2B (RAP2B, member of RAS oncogene family)
- RASA3 (RAS p21 protein activator 3)
- SCNN1A (sodium channel epithelial 1 alpha subunit)
- SCNN1B (sodium channel epithelial 1 beta subunit)
- SCNN1G (sodium channel epithelial 1 gamma subunit)
- SERPINA10 (serpin family A member 10)
- SERPIND1 (serpin family D member 1)
- SERPINE2 (serpin family E member 2)
- SERPINF2 (serpin family F member 2)
- SH2B3 (SH2B adaptor protein 3)
- SLC4A9 (solute carrier family 4 member 9)
- SLC6A4 (solute carrier family 6 member 4)
- ST3GAL4 (ST3 beta-galactoside alpha-2,3-sialyltransferase 4)
- STK39 (serine/threonine kinase 39)
- TFPI (tissue factor pathway inhibitor)
- TFPI2 (tissue factor pathway inhibitor 2)
- THBS1 (thrombospondin 1)
- TPH1 (tryptophan hydroxylase 1)
- TRPV4 (transient receptor potential cation channel subfamily V member 4)
- TUBB1 (tubulin beta 1 class VI)
- VKORC1 (vitamin K epoxide reductase complex, subunit 1)
- VWF (von Willebrand factor)
- WFS1 (wolframin ER transmembrane glycoprotein)

GO term: regulation of body fluid levels
Any process that modulates the levels of body fluids.
Identifier: GO:0050878
Parent terms: is a regulation of biological quality
Child terms with annotated genes: body fluid secretion (9); hemostasis (63); regulation of urine volume (3); regulation of saliva secretion (3); multicellular organismal-level water homeostasis (10); regulation of mucus secretion (1); regulation of pancreatic juice secretion (2); regulation of hemostasis (29); regulation of renal water transport (1)
